inner ear
Rattus norvegicus, TISSUES (Jensen lab), knowledge channel; confidence from 1 to 5

The essential organ of hearing and equilibrium that is located in the temporal bone, is innervated by the auditory nerve, and includes the vestibule, the semicircular canals, and the cochlea.

Identifier: BTO:0000630
Parent terms: part of ear
Child terms with annotated genes: vestibular labyrinth (1)
Aspect: BrendaTissueOBO

Genes annotated directly (1):
- Asic1 (acid sensing ion channel subunit 1): confidence 4, UniProtKB-RC

Further genes annotated to more specific terms (1):
Slc26a5
